PRIMA1 (Homo sapiens): relations recorded in MSigDB transcription factor motif sets

PRIMA1 has its expression controlled by ATP12A; FOXD3; FOXJ1; GFI1; HIF1A; POU1F1; POU6F1; SP1; VDR; YY1; ZBTB14.